GO term: brahma complex
Species: Sus scrofa
Database: Gene Ontology annotations
Description: A SWI/SNF-type complex that contains 8 to 14 proteins, including both conserved (core) and nonconserved components; contains the ATPase product of the Drosophila brm (brahma) or mammalian SMARCA2/BAF190B/BRM gene, or an ortholog thereof.
Identifier: GO:0035060
Synonyms: BRM complex
Parent terms: is a SWI/SNF superfamily-type complex
Aspect: cellular component
Evidence codes: IBA biological aspect of ancestor; IEA electronic annotation

Genes annotated directly (4):
- ARID1B (AT-rich interaction domain 1B): part of, IEA
- ARID1A (AT-rich interaction domain 1A): part of, IEA
- ARID2 (AT-rich interaction domain 2): part of, IBA
- SMARCB1 (SWI/SNF related, matrix associated, actin dependent regulator of chromatin, subfamily b, member 1): part of, IBA
